Organism: Canis lupus familiaris
Source: Gene Ontology annotations
Aspect: biological process
Evidence codes: IBA biological aspect of ancestor; IEA electronic annotation

Genes annotated directly (1):
- ECSIT (ECSIT signaling integrator): involved in, IBA; IEA

Genes annotated directly: involved in, IEA (14):
TGFBR1, ACVR1B, BMPR2, BMPR1B, RUNX2, ACVR1, LOC102154767, ACVR1C, ACVRL1, BMPR1A, GDF5, TGFBR2, ACVR2B, ACVR2A

Genes annotated directly: involved in, IBA (13):
- GDF10 (growth differentiation factor 10)
- INHBB (inhibin subunit beta B)
- INHA (inhibin subunit alpha)
- BMP15 (bone morphogenetic protein 15)
- GDF9 (growth differentiation factor 9)
- AKAP4 (A-kinase anchoring protein 4)
- INHBC (inhibin subunit beta C)
- AKAP3 (A-kinase anchoring protein 3)
- BMP3 (bone morphogenetic protein 3)
- INHBE (inhibin subunit beta E)
- GDF15 (growth differentiation factor 15)
- INHBA (inhibin subunit beta A)
- AKAP11 (A-kinase anchoring protein 11)

Further genes annotated to more specific terms (88):
A0A8I3S1A4, ARRB2, COL3A1, CHRD, GDF6, LTBP3, TMEM119, SACK1G, NOG, BAMBI, NODAL, TGFB1, A0A8I3NIL3, GDF11, RGMA, LRRC32, LOC111092907, ATF2, TGFB2, LOC490387, FOXH1, SCUBE2, HIPK2, DLX3, RGMB,
WFIKKN2, SMAD4, JUN, SMURF1, APPL2, ENG, ITGB5, ZFYVE9, LOC609557, DUSP22, SCUBE1, PDCD4, FOS, WWTR1, CITED2, CITED1, NLK, SMAD6, TGFB3, APPL1, SMAD1, RGCC, GDF7, ADAM9, GDF2,
SMAD5, BMP10, LEFTY1, LOC102152602, ZMIZ1, SMAD7, ZYX, STAT3, BMP4, TMEM100, BMP2, CLDN5, DLX5, LOC612523, CRIPTO, DDX5, BMP7, PXN, LOC119874537, WFIKKN1, SMAD3, SMAD2, AMH, CDKN2B, HIVEP1,
GCNT2, FERMT2, BMP6, GDF3, GDF1, SPI1, SMAD9, HJV, CDH5, TGFBR3, SCUBE3, USP15, MSTN

GO term: cell surface receptor protein serine/threonine kinase signaling pathway
The series of molecular signals initiated by an extracellular ligand binding to a receptor on the surface of the target cell where the receptor possesses serine/threonine kinase activity, and ending with the regulation of a downstream cellular process, e.g. transcription.
Identifier: GO:0007178
Synonyms: transmembrane receptor protein serine/threonine kinase signalling pathway
Parent terms: is a enzyme-linked receptor protein signaling pathway
Child terms with annotated genes: SMAD protein signal transduction (14); transforming growth factor beta receptor superfamily signaling pathway (97); anti-Mullerian hormone receptor signaling pathway (3)
